# podocyte hypertrophy

Organism: Mus musculus
Source: Mouse Genome Informatics, Mammalian Phenotype annotations of single-gene genotypes

increase in the size of the modified epithelial cell of the visceral layer of the Bowman capsule in the renal corpuscle

Genes whose perturbation gives this phenotype (7):
- Wt1 (WT1 transcription factor): Wt1<tm2Hst>/Wt1<+> PMID:10077614; Wt1<tm1Mlh>/Wt1<+> PMID:18040647; Wt1<tm1.1Lahe>/Wt1<+> PMID:19797313
- Nphs2 (nephrosis 2, podocin): Nphs2<tm1Antc>/Nphs2<tm1Antc> PMID:14701729
- Magi2 (membrane associated guanylate kinase, WW and PDZ domain containing 2): Magi2<tm1Key>/Magi2<tm1Key> PMID:25271328
- Rrm2b (ribonucleotide reductase M2 B (TP53 inducible)): Rrm2b<Gt(OST85254)Lex>/Rrm2b<Gt(OST85254)Lex> PMID:15723268
- Bcl2 (B cell leukemia/lymphoma 2): Bcl2<tm1Dlo>/Bcl2<tm1Dlo> PMID:9794553
- Col4a4 (collagen, type IV, alpha 4): Col4a4<m1H>/Col4a4<m1H> PMID:31892712
- Col17a1 (collagen, type XVII, alpha 1): Col17a1<tm1Tiin>/Col17a1<tm1Tiin> PMID:22457199

Identifier: MP:0011871
Synonyms: enlarged podocytes; glomerular visceral epithelial cell hypertrophy; hypertrophic glomerular epithelial cells; hypertrophic glomerular visceral epithelial cells; hypertrophic podocytes
Parent terms: is a abnormal podocyte morphology
